Organism: Homo sapiens
Source: Harmonizome dataset CTD Gene-Chemical Interactions
Set type: chemical
Association: gene-chemical associations by manual literature curation
Measurement: association by literature curation

Genes (49):
RAB40B HDGFL3 PYGB ZNF706 PRKACB PPA1 MRE11 TRIM15 FLII PLCE1 AKR1C3 CDKN2A AGR2 CLDN3 TYMS PTGS2 DPYD CIB1 AXL FHL1 DSE CCN1 TEAD1 FUCA1 MYRF
VEGFA TFF1 ERBB3 CES1 EPS8 S100P CES2 PKD2 ABCB7 RRAS2 AKR1B1 AGPAT2 ACAA1 HRAS PTPN13 LGALS4 ARL4D IL17RB STIP1 MYB RPA1 IL1R2 PKP2 HIF1A

Gene set: capecitabine
Link: http://ctdbase.org/detail.go?type=chem&acc=C110904
